Organism: Homo sapiens
Source: ChEA3 tissue library, fibroblast
Content: genes co-expressed with the factor in samples of this tissue

Co-expressed genes (300):
FRG2KP, HIGD1AP13, RP11-474L11.3, CYCSP19, AC009237.16, EIF3KP2, RP11-432M8.19, BTF3P15, RPS27P26, GEMIN8P2, RSPH6A, CTC-352P4.1, SUMO2P15, RP3-425C14.6, RPSAP59, RP11-275F13.3, SRD5A1P1, RP11-342F21.1, RP11-228G3.1, NDUFS5P3, NDUFB10P1, TOMM22P5, HOXA1, PSMB7P1, DUS2,
VN1R81P, SNRPGP8, AC005539.2, RP11-1072N2.2, RPL7AP4, RP11-848G14.2, AC092570.1, HMGN2P24, RP11-557F20.2, RP11-34P1.4, RP4-630J13.1, RP11-1305N21.3, KRT18P41, DYNLL1P4, NHP2P2, BTF3P11, SDCBPP1, PPIAP7, GS1-531I17.3, HMGB1P47, TGIF1P1, CA10, RP11-435P24.2, MIX23P5, TMA16P1,
SGCZ, RPL23AP44, NPM1P21, CTC-441N14.4, CTD-2046J7.1, RP11-740N7.4, PDCL3P3, COXFA4P2, EEF1GP2, RP3-507I15.1, RPL35P4, SLC25A6P4, AC009237.17, AC009238.7, TOB2P1, GPAM, MTND1P22, RPL12P36, RP11-10K17.3, RPL29P28, RP3-452M16.1, RPS26P55, AC017079.4, YWHAZP3, RP11-170N16.1,
NUTF2P7, PRRG2, RP11-91A18.1, RP11-83M16.1, CTB-167G5.3, ACTP1, RP11-156F23.2, SDHDP1, RP11-232L2.1, RP11-120B7.1, RPSAP27, SCGB2B2, RP11-201K10.3, DIO1, RP11-486G15.1, SLC25A5P6, ACAD10, RP4-560B9.4, AC019084.7, SNRPCP20, RPSAP45, ALG1L6P, MTND5P9, NBPF22P, TPTE2,
KB-1396H2.2, RP11-128A6.3, KRT18P18, RP11-757H14.2, RP11-82O19.2, BMS1P8, RPL23AP51, RPL24P7, SLC26A10P, EFL1P1, INMT-MINDY4, PTPN20, KRT18P51, RP11-256G5.1, RP11-30B1.1, RPLP0P7, RP11-293I14.2, AGTPBP1, GP5, STX8P1, RP11-810O3.2, PANK1, PPFIA4, RP11-356O24.1, TIGD7,
HNRNPA1P70, HMGB1P44, SPDYE12, FDPSP8, SLC25A52, XRCC6P5, RPL7P27, RP11-64C12.9, BTN3A1, TXNDC16, OSCAR, AC104634.3, ZNF408, RPL17P43, CTD-2623N2.3, HMGN2P36, PAICSP5, CHEK2P2, KRT18P65, RPL23AP19, RP3-339A18.3, FAM241B, DPPA3, HNRNPKP3, HNRNPCP9,
KRABD5, GAPDHP41, RP11-463H24.1, ASS1P11, RPL12P27, TESK2, GLB1L, RP11-419L20.2, RPS4XP19, ALG1L13P, KRT18P22, AC007238.1, AC079834.1, MRPL30P1, RP11-73B8.1, RP1-253B10.1, RPS6P16, VDAC1P1, RP11-70F11.2, HENMT1, HTATSF1P2, PDCL3P4, ANKRD22, PPOX, RAET1G,
ABCF2P1, RP11-280O24.3, RAD17P2, TMEM187, KRT18P32, DDX10P2, LEMD3, RAB40A, PIGB, RPS20P24, AC108039.3, RPL35AP31, UBBP5, RWDD4P1, NDUFB4P2, AL590762.11, PILRA, FANK1, AP000620.1, MTA3, NPM1P42, FHAD1, PARPBP, PAFAH2, HMGN2P41,
ZNF439, RPL7AP14, WWOX, UBE2L2, RP11-497H16.7, HSD17B7P2, BMS1P7, MAML3, RPL36AP40, NCF1, EBP, AC092569.2, ANKHD1-EIF4EBP3, BMS1P15, RPL21P109, MYPN, ELMOD3, PMS2, ZNF708, RPL7AP2, NFRKB, AC005522.6, SLC39A5, ISM1, MKRN2OS,
TTLL11, RPSAP2, RPL17P2, MTND5P13, CDIP1, USP26, RPL21P110, RPL13AP23, RPL17P11, STK36, TSPYL3, ZNF7, PPIAP23, RP11-79P5.3, AGO1, AC013410.1, GSTP1P1, HLA-DQB2, SEC13P1, BMS1P9, RPL23AP17, RPL31P50, RPL21P132, TTLL1, SERGEF,
INTS5, AC094019.4, CUL1, SEC23B, RPL12P31, GAPDHP19, EEF1GP3, NPFFR2, RP11-1036F1.1, RP11-390K5.1, RP11-337C18.4, RPL21P65, RPL31P33, LDHBP2, SFTA3, PPP1R14BP2, RP1-180M12.1, DCAF13P1, RP11-522B15.6, DDX3P3, CWC25, ECI2, RP11-185N2.1, RPL23AP38, GPR75-ASB3,
RNFT1P3, CLRN1, SMURF2P1, AF131216.1, FAM182B, RPS3P7, PPIAL4F, RPL3P8, KLRA1P, NHP2P1, RP11-229M1.2, TMX2P1, NHEJ1, FAAH, MINDY4, FAM181B, B3GNT9, RPL7P50, RPSAP24, EIF2B3, PIGU, CA5BP1, ZNF212, SPAG4, CRYBB2

Transcription factor: FOXE3 (forkhead box E3)
